regulation of skeletal muscle contraction by regulation of release of sequestered calcium ion
Homo sapiens, Harmonizome dataset GO Biological Process Annotations

Any process that modulates the frequency, rate or extent of skeletal muscle contraction via the regulation of the release of sequestered calcium ion by sarcoplasmic reticulum into cytosol. The sarcoplasmic reticulum is the endoplasmic reticulum of striated muscle, specialised for the sequestration of calcium ions that are released upon receipt of a signal relayed by the T tubules from the neuromuscular junction. (Gene Ontology, GO_0014809)

Link: http://amigo.geneontology.org/amigo/term/GO:0014809
Set type: biological process
Association: gene-biological process associations from curated gene annotations
Measurement: association by literature curation

Genes (4):
- CASQ1 (calsequestrin 1)
- DMD (dystrophin)
- GSTM2 (glutathione S-transferase mu 2)
- GSTO1 (glutathione S-transferase omega 1)
